TCF21 (transcription factor 21)
Homo sapiens, ChEA3 tissue library, skin

Content: genes co-expressed with the factor in samples of this tissue

Co-expressed genes (300):
MC2R, NDP, ZNF585B, AC007253.1, HOXB13, MROH7, SRRM4, HLA-V, RP11-578F21.4, POU2AF1, TMEM256P1, RP11-483E23.2, PDE10A, GNLY, KCNJ6, EI24P1, STUM, IL17REL, RP11-814E24.1, DISP2, TRBV2, RPL7AP28, FAM169BP, ADAP1, PLCXD3,
LST1, PKNOX2, AC079753.4, BORCS8, BLK, SLC4A5, FAM9A, GSG1L, AGO2, KIR2DS3, DMRTC1, CCNJP2, NRN1, GABRA2, TNR, MECOM, HMGB1P17, BTBD19, SHISAL2A, TARM1, EYA3, TRBV14, OR2D3, SBK1, RP11-393N4.1,
SCN2B, ARL10, RP11-435I10.3, CTD-2583A14.9, DBH, KSR2, TMCO5B, SEPTIN7P2, MEIS2, CD300E, RPL7AP58, HSPA8P16, NUPR1, CCL17, LXN, AC019206.1, RP11-692E14.1, SARDH, OR1Q1, TRAV12-3, RPSAP18, CSMD1, PCSK5, RP11-404K5.2, RPS6P25,
KDELR1, SHANK1, RP11-142L1.3, GRM2, TRBV13, ELSPBP1, ODAD2P1, ARSL, CCR4, TRBJ1-1, CARMIL1, CLEC4G, JAK3, SIRPG, TRGV4, CABP1, RP11-680L20.1, SPOCK2, DLGAP3, RP4-607J2.1, RASAL3, FKBP4P6, FUT7, NHP2P1, AC079248.1,
RP11-123C21.2, PPIAL4G, RP11-447L10.1, PTGER1, HLA-F, IAH1, CTC-431G16.3, ONECUT1, MANSC4, ADGRF2P, TRBV1, CTLA4, CCDC13, RP11-844G16.1, RPS4XP18, FCN1, GAPDHP14, RP11-89K10.2, RBM47, GOLGA2P9, CSTPP1, TNFRSF4, ZC3H12D, RPA2P3, GIP,
RPL12P28, SCN3A, RP11-517P14.7, COLGALT1, GOLGA6L2, CTD-2530H12.5, RPL7P7, CYCSP29, AL513412.1, KRTAP21-4P, CDY4P, AC009784.4, FGF7, SLC12A5, MUC6, RNFT2, ALOX15, C5orf34, RP5-905H7.7, ZNF807P, TIGIT, LAT, NLRC3, HK3, TMC8,
RP11-536C10.3, ANXA5, IQCK, NSMCE2, RNF212B, PRR21, ANKRD30BL, RP11-350E12.4, MUC3A, AC115115.4, GLDN, IKZF3, KDELR3, PLEKHA6, RWDD2A, SEC22B, TRAV35, RPL21P3, NPAS4, AP000619.6, IL9R, ENAM, FNIP2, AC156455.2, RP11-777J24.1,
APOBEC3C, TTC39C, BLOC1S3, PHACTR2, TMEM116, FTL, AC006153.3, TTLL5, SMIM1, GOLGA6L22, UBE2V1P11, RP11-331F4.1, RP11-472E5.3, RP11-64C12.7, H1-12P, TNFRSF18, SPECC1L-ADORA2A, PTPN7, TVP23A, RBMS3, FTLP3, CTTN, SLC17A7, TNFRSF1B, WDR5B,
BCRP6, AIRE, TMEM78, TPMTP1, KRT26, PSTPIP1, RP13-128O4.3, GAD2, RWDD3, FMNL1, SNX2, RPL7P39, DOK5, RRN3P2, RP11-288E14.2, FCGR2C, SAXO1, TCIRG1, GJB7, CCDC88B, TRAV6, CAMK2D, GLT8D2, ZFHX4, RPL31P28,
CD300LD, IGSF9, BORCS7-ASMT, PRRT1, KRT8P15, PCNPP5, RP11-64K7.1, PHB1P11, CHGB, FTLP2, CTD-3233P19.7, KCNK6, RP3-415N12.1, FKBP1C, RP11-180P8.5, CEP170P1, MYLK3, RPL3P3, SAR1A, GPX8, ACAP1, AC018738.2, NLRC5, TSPAN32, MPC2,
SNRPCP4, SLAMF6, RARS2, CCDC141, RP11-739N20.3, ZNF831, GHC-210E9.2, RP11-1029M24.4, UBE4A, CYTH4, CR1, ZNF833P, RGS13, AQP7P4, GOLGA2, LYL1, FLRT2, ABCA1, S1PR4, BNC2, CDK7, CD99P1, DHRS3, SLC38A6, EEF1AKMT3,
ARF4, MYO1F, FYCO1, ADGRG5, CTD-2192J16.15, UBASH3A, MTND4P15, CFAP97D1, PLA2G2D, ACVR2A, GOLGA2P2Y, LINC00431, MYO1G, HEATR5A, TOX, ONECUT3, RP11-157K17.5, APOBEC3F, TBCCD1, NBR2, FCRL3, PLCB2, C20orf204, GPR173, LARGE1
